Compound: BX-795
Species: Homo sapiens
Database: Probes & Drugs

Targets (20):
- AURKB (aurora kinase B): inhibitor; biochemical pActivity 7.51
- CDK2 (cyclin dependent kinase 2): inhibitor; biochemical pActivity 6.37
- CGAS (cyclic GMP-AMP synthase): cellular pActivity 7.22
- CHEK1 (checkpoint kinase 1): inhibitor; biochemical pActivity 6.29
- GSK3B (glycogen synthase kinase 3 beta): inhibitor; biochemical pActivity 6.21
- IKBKE (inhibitor of nuclear factor kappa B kinase subunit epsilon): inhibitor; biochemical pActivity 7.39
- KDR (kinase insert domain receptor): inhibitor; biochemical pActivity 5.96
- NUAK1 (NUAK family kinase 1): biochemical pActivity 8.3
- PDK1 (pyruvate dehydrogenase kinase 1): biochemical pActivity 7.19
- PDPK1 (3-phosphoinositide dependent protein kinase 1): inhibitor; biochemical pActivity 7.96
- PRKACA (protein kinase cAMP-activated catalytic subunit alpha): inhibitor; biochemical pActivity 6.08
- PRKACB (protein kinase cAMP-activated catalytic subunit beta): inhibitor; biochemical pActivity 6.08
- PRKACG (protein kinase cAMP-activated catalytic subunit gamma): inhibitor; biochemical pActivity 6.08
- PRKAR1A (protein kinase cAMP-dependent type I regulatory subunit alpha): inhibitor; biochemical pActivity 6.08
- PRKAR1B (protein kinase cAMP-dependent type I regulatory subunit beta): inhibitor; biochemical pActivity 6.08
- PRKAR2A (protein kinase cAMP-dependent type II regulatory subunit alpha): inhibitor; biochemical pActivity 6.08
- PRKAR2B (protein kinase cAMP-dependent type II regulatory subunit beta): inhibitor; biochemical pActivity 6.08
- TBK1 (TANK binding kinase 1): inhibitor; biochemical pActivity 8.22; cellular pActivity 7.1
- ULK1 (unc-51 like autophagy activating kinase 1): cellular pActivity 7.06
- ULK2 (unc-51 like autophagy activating kinase 2): cellular pActivity 6.51
